# Short stature due to growth hormone qualitative anomaly ORPHA:629

Organism: Homo sapiens
Source: Enrichr library Orphanet Augmented 2021
Set type: genes associated with a disease
Resource: http://www.orphadata.org/

Genes (101):
- SPIB (Spi-B transcription factor)
- IRF4 (interferon regulatory factor 4)
- RASGRP2 (RAS guanyl releasing protein 2)
- CLECL1 (C-type lectin like 1)
- SLAMF1 (signaling lymphocytic activation molecule family member 1)
- NCF1B (neutrophil cytosolic factor 1B (pseudogene))
- CD52 (CD52 molecule)
- CD79A (CD79a molecule)
- LILRA4 (leukocyte immunoglobulin like receptor A4)
- IGHD (immunoglobulin heavy constant delta)
- HVCN1 (hydrogen voltage gated channel 1)
- P2RY8 (P2Y receptor family member 8)
- GRAP (GRB2 related adaptor protein)
- IGLJ1 (immunoglobulin lambda joining 1)
- IGHM (immunoglobulin heavy constant mu)
- CXorf65 (chromosome X open reading frame 65)
- RHOH (ras homolog family member H)
- TTC24 (tetratricopeptide repeat domain 24)
- ARHGAP9 (Rho GTPase activating protein 9)
- CSHL1 (chorionic somatomammotropin hormone like 1)
- STAP1 (signal transducing adaptor family member 1)
- LIMD2 (LIM domain containing 2)
- TCL1A (TCL1 family AKT coactivator A)
- TNFRSF17 (TNF receptor superfamily member 17)
- IGLC7 (immunoglobulin lambda constant 7)
- PAX5 (paired box 5)
- ACAP1 (ArfGAP with coiled-coil, ankyrin repeat and PH domains 1)
- MS4A1 (membrane spanning 4-domains A1)
- CEACAM21 (CEA cell adhesion molecule 21)
- PTPRCAP (protein tyrosine phosphatase receptor type C associated protein)
- BLK (BLK proto-oncogene, Src family tyrosine kinase)
- NCR3 (natural cytotoxicity triggering receptor 3)
- FAM30C (family with sequence similarity 30 member C)
- P2RY10 (P2Y receptor family member 10)
- NIBAN3 (niban apoptosis regulator 3)
- FCRL1 (Fc receptor like 1)
- BTBD6P1 (BTB domain containing 6 pseudogene 1)
- POU2F2 (POU class 2 homeobox 2)
- NCF1 (neutrophil cytosolic factor 1)
- GH1 (growth hormone 1)
- IRAG2 (inositol 1,4,5-triphosphate receptor associated 2)
- LCK (LCK proto-oncogene, Src family tyrosine kinase)
- FCRLA (Fc receptor like A)
- TNFRSF13B (TNF receptor superfamily member 13B)
- LCN10 (lipocalin 10)
- GRAPL (GRB2 related adaptor protein like)
- TREML2 (triggering receptor expressed on myeloid cells like 2)
- IGLC5 (immunoglobulin lambda constant 5 (pseudogene))
- IGLC6 (immunoglobulin lambda constant 6)
- SEPTIN1 (septin 1)
- NCF4 (neutrophil cytosolic factor 4)
- IGHG3 (immunoglobulin heavy constant gamma 3 (G3m marker))
- FCRL3 (Fc receptor like 3)
- OR13A1 (olfactory receptor family 13 subfamily A member 1)
- LCN8 (lipocalin 8)
- S1PR4 (sphingosine-1-phosphate receptor 4)
- FCER2 (Fc epsilon receptor II)
- FCMR (Fc mu receptor)
- CLEC17A (C-type lectin domain containing 17A)
- CD79B (CD79b molecule)
- TBX21 (T-box transcription factor 21)
- CD72 (CD72 molecule)
- TNFRSF13C (TNF receptor superfamily member 13C)
- GTSF1L (gametocyte specific factor 1 like)
- BFSP2 (beaded filament structural protein 2)
- PRAMENP (PRAME N-terminal like, pseudogene)
- CD19 (CD19 molecule)
- VPREB1 (V-set pre-B cell surrogate light chain 1)
- VPREB3 (V-set pre-B cell surrogate light chain 3)
- CD27 (CD27 molecule)
- LTB (lymphotoxin beta)
- SPMIP7 (sperm microtubule inner protein 7)
- CD48 (CD48 molecule)
- BTK (Bruton tyrosine kinase)
- DPEP2 (dipeptidase 2)
- IGLL5 (immunoglobulin lambda like polypeptide 5)
- MFNG (MFNG O-fucosylpeptide 3-beta-N-acetylglucosaminyltransferase)
- IGHGP (immunoglobulin heavy constant gamma P (non-functional))
- MAP4K1 (mitogen-activated protein kinase kinase kinase kinase 1)
- BTLA (B and T lymphocyte associated)
- SIT1 (signaling threshold regulating transmembrane adaptor 1)
- PNOC (prepronociceptin)
- CSH1 (chorionic somatomammotropin hormone 1)
- TLR10 (toll like receptor 10)
- CD37 (CD37 molecule)
- SASH3 (SAM and SH3 domain containing 3)
- WAS (WASP actin nucleation promoting factor)
- TCL1B (TCL1 family AKT coactivator B)
- MZB1 (marginal zone B and B1 cell specific protein)
- IL2RG (interleukin 2 receptor subunit gamma)
- CD22 (CD22 molecule)
- FAM30B (family with sequence similarity 30 member B)
- IGLC4 (immunoglobulin lambda constant 4 (pseudogene))
- LTA (lymphotoxin alpha)
- OR52N4 (olfactory receptor family 52 subfamily N member 4)
- CCR7 (C-C motif chemokine receptor 7)
- RASAL3 (RAS protein activator like 3)
- GH2 (growth hormone 2)
- NAPSB (napsin B aspartic peptidase (pseudogene))
- NCF1C (neutrophil cytosolic factor 1C (pseudogene))
- FCRL2 (Fc receptor like 2)
